microRNA set: protein poly-ADP-ribosylation (GO:0070212)
Species: Mus musculus
Database: miEAA, GO Annotations indirect mature

microRNAs (16):
mmu-miR-9-5p, mmu-miR-149-5p, mmu-miR-7b-5p, mmu-miR-7a-5p, mmu-miR-155-5p, mmu-miR-340-5p, mmu-miR-297a-5p, mmu-miR-15a-5p, mmu-miR-26a-5p, mmu-miR-223-3p, mmu-miR-19b-3p, mmu-miR-5101, mmu-miR-17-5p, mmu-miR-24-3p, mmu-miR-181a-5p, mmu-miR-124-3p
